Organism: Bos taurus
Source: Gene Ontology annotations
Aspect: molecular function
Evidence codes: IBA biological aspect of ancestor; IEA electronic annotation; ISS sequence or structural similarity

Genes annotated directly (4):
- SMARCAL1 (SWI/SNF related, matrix associated, actin dependent regulator of chromatin, subfamily a like 1): enables, ISS; IBA
- ZRANB3 (zinc finger RANBP2-type containing 3): enables, ISS; IBA; IEA
- RAD54L (RAD54 like): enables, IEA
- TP53 (tumor protein p53): enables, ISS

GO term: ATP-dependent DNA/DNA annealing activity
An ATP-dependent activity that facilitates the formation of a complementary double-stranded DNA molecule.
Identifier: GO:0036310
Synonyms: nucleoside-triphosphatase activity involved in DNA annealing
Parent terms: is a ATP-dependent activity, acting on DNA; is a DNA/DNA annealing activity
